GO term: peptidoglycan transmembrane transporter activity
Species: Bos taurus
Database: Gene Ontology annotations
Description: Enables the transfer of peptidoglycans, a class of glycoconjugates found in bacterial cell walls, from one side of a membrane to the other.
Identifier: GO:0015647
Synonyms: murein transporter activity
Parent terms: is a macromolecule transmembrane transporter activity; is a carbohydrate derivative transmembrane transporter activity
Aspect: molecular function
Evidence codes: IEA electronic annotation; ISS sequence or structural similarity

Genes annotated directly (2):
- SLC15A3 (solute carrier family 15 member 3): enables, IEA
- SLC15A4 (solute carrier family 15 member 4): enables, ISS; IEA
